Organism: Homo sapiens
Source: Harmonizome dataset DGIdb Drug Targets 2026
Set type: drug
Association: protein-drug associations by data aggregation and curation
Measurement: association by data aggregation

Genes (9):
AK2, AK4, SLC26A8, NME1, NME2, OCA2, ABCC4, NFE2L2, EHMT2

Set: ADEFOVIR DIPIVOXIL
Link: https://dgidb.org/results?searchType=drug&searchTerms=ADEFOVIR DIPIVOXIL
